Organism: Candida tropicalis MYA-3404
Source: Gene Ontology annotations
Aspect: biological process
Evidence codes: IEA electronic annotation

Genes annotated directly (1):
- SPE2 (adenosylmethionine decarboxylase): acts upstream of or within, IEA

GO term: spermine biosynthetic process
The chemical reactions and pathways resulting in the formation of spermine, a polybasic amine found in human sperm, in ribosomes and in some viruses and involved in nucleic acid packaging.
Identifier: GO:0006597
Synonyms: spermine anabolism; spermine biosynthesis; spermine formation; spermine synthesis
Parent terms: is a polyamine biosynthetic process; is a spermine metabolic process
